RB1 (Homo sapiens): relations recorded in curated interaction databases

RB1 interacts with AATF (BIND/BioGRID/HPRD) [PMID 10783144, 12450794]; ABL1 (BIND/BioGRID/HPRD) [PMID 7828850, 8242749, 8626527, 9071815, 9632788]; ADAMTS6 (BIND) [PMID 15949438]; AFG1L (BIND) [PMID 15716956, 15949438]; AGL (IntAct) [PMID 34591642]; AGO2 (IntAct/DIP) [PMID 22366686]; AHR (IntAct/BioGRID/HPRD) [PMID 9712901, 10644764, 11259609, 18524851]; AKAP12 (BIND) [PMID 15716956, 15949438]; AKT1 (BIND) [PMID 15767262]; ALDH8A1 (BIND) [PMID 15716956, 15949438]; ALG5 (BIND) [PMID 12629508]; ANAPC2 (BioGRID) [PMID 17187060, 33971196]; ANKS1A (IntAct/BioGRID) [PMID 25814554]; AP1AR (IntAct) [PMID 20195357]; APC (BIND) [PMID 15949438]; APC2 (HPRD) [PMID 17187060]; APOA1 (BIND) [PMID 15716956]; AR (BIND/BioGRID/HPRD) [PMID 9675141, 9813067, 16964284]; ARHGEF19 (BIND) [PMID 15949438]; ARID3B (BioGRID/HPRD) [PMID 10446990]; ARID4A (DIP/BioGRID/HPRD) [PMID 8414517, 10490602, 11283269, 21148318]; ARNT (BioGRID) [PMID 9712901]; ATF2 (BIND/BioGRID/HPRD) [PMID 1641004, 11566021]; ATM (BIND) [PMID 15716956]; ATP1B1 (BIND) [PMID 15949438].
RB1 interacts with AURKB (BioGRID) [PMID 19225156]; B3GAT1 (BioGRID) [PMID 33961781]; BAAT (IntAct/BioGRID) [PMID 24412244]; BAG1 (BioGRID/HPRD) [PMID 12845674]; BAG6 (IntAct/BioGRID) [PMID 26496610]; BCL11B (DIP) [PMID 19497860]; BCL2 (BIND) [PMID 12391156]; BCR (BioGRID) [PMID 9071815]; BDP1 (BIND/HPRD) [PMID 9169441]; BGLAP (BIND) [PMID 15949438]; BIRC2 (BIND) [PMID 15716956]; BIRC3 (BIND) [PMID 15716956]; BIRC5 (BIND) [PMID 15271987]; BNC2 (BIND/HPRD) [PMID 15949438]; BNIP1 (BIND) [PMID 15949438]; BRCA1 (BIND/BioGRID/HPRD) [PMID 10220405, 10518542, 11521194]; BRD2 (BIND) [PMID 15716956, 15949438]; BRD4 (BioGRID) [PMID 32416067]; BRD8 (BIND) [PMID 15949438]; BRF1 (BioGRID/HPRD) [PMID 9169441, 10330166, 11997511]; BRINP2 (BIND) [PMID 15949438]; C1QTNF2 (BIND) [PMID 15949438]; C1orf35 (BIND) [PMID 15949438]; C2CD4B (BioGRID) [PMID 33961781]; C3orf62 (IntAct/BioGRID) [PMID 26186194, 28514442].
RB1 interacts with CAGE1 (BIND) [PMID 15716956, 15949438]; CAMK2A (BIND) [PMID 15949438]; CASP10 (BIND/BioGRID/HPRD) [PMID 15735701]; CASP2 (BIND/HPRD) [PMID 15735701]; CASP3 (BIND/BioGRID/HPRD) [PMID 11420704, 15735701]; CASP6 (BIND/BioGRID/HPRD) [PMID 15735701]; CASP7 (BIND/BioGRID/HPRD) [PMID 11420704, 15735701]; CASP8 (BIND/BioGRID/HPRD) [PMID 15735701]; CASP9 (BIND/BioGRID/HPRD) [PMID 15735701]; CBFA2T3 (DIP) [PMID 19497860]; CBX1 (BioGRID) [PMID 12711675, 36129980]; CBX3 (IntAct/BioGRID/HPRD) [PMID 17540172, 27705803]; CBX4 (BioGRID/HPRD) [PMID 11583618, 30317550]; CBX5 (BioGRID) [PMID 11484059, 15485920]; CCDC180 (IntAct/BioGRID) [PMID 24412244]; CCL19 (BioGRID) [PMID 33961781]; CCN2 (BIND) [PMID 15716956, 15949438]; CCNA1 (BioGRID/HPRD) [PMID 9139732, 10022926]; CCNA2 (BIND/BioGRID/HPRD) [PMID 1532458, 8626527, 8647086, 9053846, 9190208, 9219533 and 4 more]; CCNB1 (BIND/BioGRID) [PMID 9315635, 9885575, 15949438]; CCNC (IntAct/BioGRID) [PMID 15084261]; CCND1 (BIND/IntAct/BioGRID/HPRD) [PMID 8449399, 8490963, 8647086, 8662825, 8867812, 9003781 and 16 more]; CCND2 (BioGRID/HPRD) [PMID 9003781, 9178893, 9823309, 9885575, 10049762]; CCND3 (BioGRID) [PMID 9003773, 16782892, 17972097]; CCNE1 (BioGRID) [PMID 8647086, 9053846, 9139732, 9190208, 9885575, 10359664 and 3 more].
RB1 interacts with CCNO (BIND) [PMID 15949438]; CCNT1 (BioGRID) [PMID 35831314]; CCNT2 (BioGRID/HPRD) [PMID 12037672]; CD82 (BIND) [PMID 15716956]; CDC16 (BioGRID) [PMID 17187060]; CDC20 (BIND) [PMID 15949438]; CDC27 (BioGRID/HPRD) [PMID 7756179, 17187060]; CDK1 (BioGRID/HPRD) [PMID 1756735, 8626527, 9053846, 9258347, 9315635, 9885575 and 3 more]; CDK13 (IntAct/BioGRID) [PMID 26186194, 28514442, 33961781]; CDK14 (BioGRID/HPRD) [PMID 17517622, 19524571]; CDK2 (BIND/IntAct/BioGRID/HPRD) [PMID 8626527, 8647086, 8756624, 8943373, 9029153, 9053846 and 29 more]; CDK3 (BioGRID) [PMID 9190208, 15084261]; CDK4 (BIND/IntAct/BioGRID/HPRD) [PMID 8449399, 8647086, 8756624, 8867812, 9003781, 9139732 and 41 more]; CDK5 (BioGRID) [PMID 10049762]; CDK5R2 (BIND) [PMID 15767262]; CDK6 (BIND/IntAct/DIP/BioGRID/HPRD) [PMID 7629134, 8822197, 9199321, 9380698, 9885575, 10339564 and 7 more]; CDK7 (BIND) [PMID 15949438]; CDK9 (BioGRID/HPRD) [PMID 8170997, 8870681, 9258347, 12037672, 35831314]; CDKN1A (BIND/IntAct/BioGRID/HPRD) [PMID 10486249, 15681588, 15716956, 15949438]; CDKN1C (BioGRID) [PMID 10486249]; CEBPA (BioGRID/HPRD) [PMID 10082561, 12757710, 15107404, 18239623]; CEBPB (BioGRID/HPRD) [PMID 8552662, 11596110, 18628207]; CEBPD (BIND/BioGRID/HPRD) [PMID 8946919, 15674331]; CEBPE (BIND/BioGRID/HPRD) [PMID 12947005]; CFH (BioGRID) [PMID 34943047].
RB1 interacts with CGAS (BIND) [PMID 15716956, 15949438]; CHD3 (DIP) [PMID 19497860]; CHD4 (DIP) [PMID 19497860]; CHEK1 (IntAct/BioGRID) [PMID 17380128]; CHEK2 (IntAct/BioGRID) [PMID 17380128]; CHMP1B (BIND) [PMID 12391156]; CHN2 (IntAct/BioGRID) [PMID 25814554]; CIC (BioGRID) [PMID 29844126]; CITED1 (BioGRID) [PMID 33961781]; CITED2 (BIND) [PMID 15716956, 15949438]; CLNK (IntAct/BioGRID) [PMID 25814554]; CNR1 (BIND) [PMID 15716956, 15949438]; COP1 (BIND) [PMID 15949438]; CORO2A (IntAct/BioGRID) [PMID 24412244]; CREG1 (BioGRID/HPRD) [PMID 9710587]; CSF2 (BIND) [PMID 15949438]; CSNK2A1 (BioGRID) [PMID 35271311]; CSNK2A2 (BioGRID) [PMID 35271311]; CSRP1 (BIND) [PMID 15949438]; CSTF3 (BIND) [PMID 15716956]; CTBP1 (IntAct/BioGRID/HPRD) [PMID 11583618, 26186194, 28514442, 33961781, 35016035]; CTSD (BIND) [PMID 15716956]; CTSV (IntAct/BioGRID) [PMID 24412244]; CUL3 (BioGRID) [PMID 35563538]; CUX1 (IntAct/BioGRID/HPRD) [PMID 12891711].
RB1 interacts with CWC27 (BIND) [PMID 12629508]; CYP27B1 (BIND) [PMID 12629508]; CYP4A11 (BIND) [PMID 15949438]; DCAF13 (IntAct) [PMID 34591642]; DCAF7 (IntAct) [PMID 35016035]; DDB2 (BIND) [PMID 15716956]; DGKZ (IntAct/BioGRID/HPRD) [PMID 16286473]; DHFR (HPRD) [PMID 18451149]; DHRS4 (BIND) [PMID 15469821]; DLD (BioGRID) [PMID 35831314]; DLG2 (BIND) [PMID 15716956]; DNAJA2 (BioGRID) [PMID 17242198]; DNALI1 (BIND) [PMID 15949438]; DNMT1 (BIND/BioGRID/HPRD) [PMID 10888886, 11847125, 23280764, 35831314]; DNMT3A (BioGRID) [PMID 11350943, 23280764]; DNTTIP2 (IntAct) [PMID 34591642]; DUSP1 (BIND) [PMID 15949438]; DVL1 (IntAct/BioGRID) [PMID 24412244]; DYRK1A (IntAct/BioGRID) [PMID 23602568, 30137413, 32707033]; DYRK1B (IntAct/BioGRID) [PMID 23602568, 32707033]; E2F1 (BIND/IntAct/DIP/BioGRID/HPRD) [PMID 1388726, 1638634, 7739537, 7828850, 7958924, 8230483 and 67 more]; E2F2 (BIND/IntAct/DIP/BioGRID/HPRD) [PMID 7739537, 8246996, 8657117, 12502741, 15949438, 16360038 and 3 more]; E2F3 (IntAct/DIP/BioGRID/HPRD) [PMID 8246996, 8657117, 8832394, 10779361, 17380128, 19249677 and 4 more]; E2F4 (IntAct/DIP/BioGRID/HPRD) [PMID 7958924, 8657117, 9380698, 9501179, 9858615, 10869426 and 7 more]; E2F5 (IntAct/BioGRID) [PMID 12502741, 16360038, 24981860].
RB1 interacts with E2F6 (BioGRID) [PMID 24981860]; E4F1 (BioGRID/HPRD) [PMID 10869426]; EBNA1BP2 (BIND) [PMID 15949438]; ECD (IntAct) [PMID 26711270]; EEF1A1 (BIND) [PMID 15716956, 15949438]; EGR1 (BIND) [PMID 15949438]; EHD1 (BIND) [PMID 15716956]; EID1 (BIND/BioGRID/HPRD) [PMID 11073989, 11073990, 11223246, 11964378, 15044952, 15806172 and 1 more]; EIF5B (IntAct) [PMID 34591642]; ELF1 (DIP/HPRD) [PMID 8493578]; EMILIN2 (BIND) [PMID 12391156]; ENC1 (BioGRID/HPRD) [PMID 9566959, 16306221]; EP300 (IntAct/BioGRID/HPRD) [PMID 11433299, 16878158, 17620057, 31753913]; EPO (BIND) [PMID 15674338]; ERCC8 (BIND) [PMID 15949438]; ESR2 (BioGRID) [PMID 29509190]; ETV6 (BioGRID) [PMID 10197586]; EZH2 (BioGRID) [PMID 24771265]; EZR (BIND) [PMID 15716956, 15949438]; FAAH (BIND) [PMID 15949438]; FAM13A (HPRD) [PMID 12682072]; FANCC (IntAct/BioGRID) [PMID 24412244]; FAS (BioGRID) [PMID 26186194, 33961781]; FASLG (BIND) [PMID 15949438]; FBP1 (IntAct/BioGRID) [PMID 24412244].
RB1 interacts with FBP2 (IntAct/BioGRID) [PMID 24412244]; FGF1 (BIND) [PMID 15949438]; FGF4 (BIND) [PMID 15716956]; FGFR4 (BIND) [PMID 15949438]; FIP1L1 (IntAct) [PMID 34591642]; FKBP4 (BioGRID) [PMID 35831314]; FLI1 (BIND) [PMID 15716956]; FLRT1 (BIND) [PMID 15716956]; FOS (BioGRID/HPRD) [PMID 8475068, 9545246]; FOSL1 (BIND) [PMID 15716956]; FOXA3 (IntAct/BioGRID) [PMID 25609649]; FOXD1 (BIND) [PMID 15949438]; FOXK1 (IntAct/BioGRID) [PMID 25609649]; FOXK2 (IntAct/BioGRID) [PMID 25609649]; FOXM1 (BioGRID) [PMID 15024056, 28387346]; FOXO1 (IntAct/BioGRID) [PMID 25609649]; FOXO3 (BIND/IntAct/BioGRID) [PMID 15716956, 15949438, 25609649]; FOXP1 (BioGRID) [PMID 10197586]; FOXP4 (BIND) [PMID 15716956, 15949438]; FRK (BIND/IntAct/BioGRID/HPRD) [PMID 7664264]; FSCN1 (IntAct/BioGRID) [PMID 34591612]; FST (BIND) [PMID 15949438]; FZR1 (BioGRID/HPRD) [PMID 17187060, 33971196]; GAL (BIND) [PMID 15716956]; GALNT10 (BIND) [PMID 15949438].
RB1 interacts with GALNT12 (IntAct/BioGRID) [PMID 24412244]; GATA1 (IntAct/DIP) [PMID 19513100]; GBE1 (BioGRID) [PMID 35831314]; GJA1 (BIND) [PMID 15716956, 15949438]; GLRX (BIND) [PMID 15949438]; GLYR1 (IntAct) [PMID 34591642]; GMPS (BIND) [PMID 12629508]; GNL2 (IntAct) [PMID 34591642]; GOLPH3 (BioGRID) [PMID 35831314]; GPS2 (BIND) [PMID 12629508]; GRB2 (IntAct/BioGRID) [PMID 25814554]; GSR (IntAct) [PMID 20195357]; GSTP1 (BIND) [PMID 15716956]; GTF2H1 (BIND/BioGRID) [PMID 15716956, 22939629]; GTF2H4 (BIND) [PMID 12629508]; GTF3C2 (BIND/BioGRID/HPRD) [PMID 9169441]; GYPA (BioGRID) [PMID 33961781]; H1-0 (IntAct) [PMID 34591642]; H1-5 (HPRD) [PMID 17540172]; H2AC20 (BIND) [PMID 15949438]; H2AC25 (BIND) [PMID 15949438]; H2AC6 (BIND) [PMID 15716956, 15949438]; H2AX (DIP) [PMID 22773103]; H2BC10 (BioGRID) [PMID 34079125]; H2BC11 (BIND) [PMID 12629508, 15716956, 15949438].
RB1 interacts with H2BC13 (BIND) [PMID 15716956, 15949438]; H2BC4 (BioGRID) [PMID 34079125]; H2BC6 (BioGRID) [PMID 34079125]; H2BC7 (BioGRID) [PMID 34079125]; H2BC8 (BioGRID) [PMID 34079125]; H3-3A (BioGRID) [PMID 36089195]; H3-3B (BioGRID) [PMID 36089195]; H3C1 (BioGRID) [PMID 36089195]; H3C10 (BioGRID) [PMID 36089195]; H3C11 (BioGRID) [PMID 36089195]; H3C12 (BioGRID) [PMID 36089195]; H3C2 (BioGRID) [PMID 36089195]; H3C3 (BioGRID) [PMID 36089195]; H3C4 (BioGRID) [PMID 36089195]; H3C6 (BioGRID) [PMID 36089195]; H3C7 (BioGRID) [PMID 36089195]; H3C8 (BioGRID) [PMID 36089195]; H4C1 (IntAct/BioGRID) [PMID 19249677]; H4C11 (IntAct/BioGRID) [PMID 19249677]; H4C12 (IntAct/BioGRID) [PMID 19249677]; H4C13 (IntAct/BioGRID) [PMID 19249677]; H4C14 (IntAct/BioGRID) [PMID 19249677]; H4C15 (IntAct/BioGRID) [PMID 19249677]; H4C16 (IntAct/BioGRID) [PMID 19249677]; H4C2 (IntAct/BioGRID) [PMID 19249677].
RB1 interacts with H4C3 (IntAct/BioGRID) [PMID 19249677]; H4C4 (IntAct/BioGRID) [PMID 19249677]; H4C5 (IntAct/BioGRID) [PMID 19249677]; H4C6 (IntAct/BioGRID) [PMID 19249677]; H4C8 (IntAct/BioGRID) [PMID 19249677]; H4C9 (IntAct/BioGRID) [PMID 19249677]; HAVCR1 (BIND) [PMID 15949438]; HBB (BIND) [PMID 15716956]; HBE1 (BIND) [PMID 15716956]; HBP1 (IntAct/BioGRID/HPRD) [PMID 9178770, 23859194]; HDAC1 (BIND/IntAct/DIP/BioGRID/HPRD) [PMID 9468139, 9468140, 9491888, 9724731, 9988677, 10228159 and 30 more]; HDAC11 (IntAct/BioGRID) [PMID 23752268]; HDAC2 (IntAct/DIP/BioGRID/HPRD) [PMID 10228159, 10490602, 11583987, 11593423, 17827154, 19497860]; HDAC3 (BIND/BioGRID/HPRD) [PMID 10490602, 10958676, 12479814, 15949438]; HELZ (IntAct/BioGRID) [PMID 27173435]; HERC4 (IntAct/BioGRID) [PMID 26496610]; HES1 (BioGRID) [PMID 16753023]; HIF1A (BIND/BioGRID) [PMID 15674338]; HLA-A (BIND) [PMID 15716956, 15949438]; HMGA2 (BioGRID) [PMID 16766265]; HMGB1 (BIND/BioGRID/HPRD) [PMID 11748221]; HNF4A (BIND) [PMID 15767262]; HNRNPU (BioGRID) [PMID 35831314]; HSD17B7 (BIND) [PMID 15949438]; HSPA8 (BioGRID/HPRD) [PMID 7673249].
RB1 interacts with ID2 (BioGRID/HPRD) [PMID 7926730, 8649364, 11034201]; IFI16 (IntAct) [PMID 12894224]; IGF2 (BIND) [PMID 15716956]; IGF2-AS (BIND) [PMID 15716956]; IL3 (BIND) [PMID 15949438]; IL4 (BIND) [PMID 15949438]; IL5 (BIND) [PMID 15949438]; IL9 (BIND) [PMID 15949438]; INS (BioGRID/HPRD) [PMID 7818556, 10938588]; IRF1 (BIND) [PMID 15949438]; IRF3 (IntAct/BioGRID) [PMID 21903422]; ITGB3BP (BIND) [PMID 15949438]; ITPR3 (BIND) [PMID 15716956, 15949438]; JPT1 (BIND) [PMID 12629508]; JUN (BIND/BioGRID/HPRD) [PMID 9545246, 10026157, 15949438]; KAT2B (BIND/IntAct/BioGRID) [PMID 15044952, 19249677]; KAT5 (BioGRID) [PMID 16501607]; KCNAB2 (BIND) [PMID 15949438]; KDM1A (DIP/BioGRID) [PMID 18216119, 19497860]; KDM2A (BioGRID) [PMID 25029110]; KDM4A (BioGRID) [PMID 15927959]; KDM5A (BIND/IntAct/DIP/BioGRID/HPRD) [PMID 7935440, 8414517, 11358960, 15949438, 22615382]; KDM5B (BIND/BioGRID/HPRD) [PMID 15803180, 16645588, 21980403]; KEAP1 (BioGRID) [PMID 36163178]; KLF15 (IntAct/BioGRID) [PMID 35140242].
RB1 interacts with KLK11 (BioGRID) [PMID 26186194, 33961781]; KMT5B (BIND) [PMID 15750587]; KMT5C (BIND/HPRD) [PMID 15750587]; KPNA2 (BIND) [PMID 10201409]; KPNA3 (IntAct/BioGRID) [PMID 34591612]; KPNA4 (BIND/IntAct/BioGRID) [PMID 12629508, 34591612]; L3MBTL1 (IntAct/BioGRID/HPRD) [PMID 17540172]; L3MBTL2 (BioGRID) [PMID 17540172]; LACTB (BIND) [PMID 12629508]; LAMA3 (BIND) [PMID 12391156]; LAMA4 (BIND) [PMID 15716956, 15949438]; LASP1 (IntAct) [PMID 7877691]; LDB1 (DIP/BioGRID) [PMID 10866689, 19497860]; LEF1 (IntAct/BioGRID) [PMID 24412244]; LGALS8 (BIND) [PMID 15949438]; LHX4 (BIND) [PMID 15949438]; LIN37 (BIND) [PMID 15479636]; LIN54 (BIND/BioGRID) [PMID 15479636]; LIN9 (BIND/BioGRID/HPRD) [PMID 15479636, 15538385]; LMNA (BIND/IntAct/BioGRID/HPRD) [PMID 8278403, 12475961, 29997244, 30419336, 31467278, 35831314]; LMNB1 (BioGRID) [PMID 35831314]; LMO1 (BIND) [PMID 15716956]; LMO2 (BioGRID/HPRD) [PMID 10866689]; LYL1 (DIP) [PMID 19497860]; MAGEA11 (BioGRID) [PMID 23853093].
RB1 interacts with MAGEF1 (BIND) [PMID 12629508]; MAN1A2 (BIND) [PMID 15949438]; MAP3K1 (BIND) [PMID 15949438]; MAP3K7 (BIND) [PMID 15716956, 15949438]; MAPK1 (BIND/HPRD) [PMID 15489336]; MAPK14 (IntAct/BioGRID) [PMID 11566021, 16945434, 17380128, 20871633]; MAPK3 (BioGRID) [PMID 24412244]; MAPK8 (BioGRID) [PMID 11566021]; MAPK9 (BIND/HPRD) [PMID 11566021]; MAPKAPK3 (IntAct) [PMID 24412244]; MAPT (BioGRID) [PMID 35831314]; MARF1 (IntAct/BioGRID) [PMID 27173435]; MATR3 (IntAct) [PMID 34591642]; MBD2 (IntAct) [PMID 34591642]; MCL1 (BIND) [PMID 15949438]; MCM4 (BioGRID) [PMID 35831314]; MCM6 (BioGRID) [PMID 35831314]; MCM7 (BIND/IntAct/BioGRID/HPRD) [PMID 9566894, 9705868, 12519773, 16912045]; MDFI (BIND) [PMID 15716956, 15949438]; MDM2 (BIND/IntAct/DIP/BioGRID/HPRD) [PMID 7791904, 9003773, 10078201, 11433299, 15044952, 15485814 and 9 more]; MDM4 (BIND/IntAct/BioGRID/HPRD) [PMID 12532331, 16510145, 18451149, 25703327]; ME1 (BIND) [PMID 15716956, 15949438]; MED23 (IntAct/BioGRID) [PMID 25281560]; MEN1 (BIND) [PMID 15716956]; METTL14 (IntAct) [PMID 34591642].
RB1 interacts with METTL3 (IntAct) [PMID 34591642]; MIER1 (IntAct) [PMID 34591642]; MITF (BIND) [PMID 15716956]; MKRN2 (BioGRID) [PMID 32460013]; MMP1 (BIND) [PMID 15716956]; MNAT1 (BioGRID/HPRD) [PMID 11113200]; MNDA (HPRD) [PMID 16458891]; MORF4L1 (BioGRID/HPRD) [PMID 11500496, 12397079]; MORF4L2 (IntAct/BioGRID/HPRD) [PMID 14506250]; MRFAP1 (BioGRID/HPRD) [PMID 11500496, 12397079]; MRPL23 (BIND) [PMID 15716956]; MRPL40 (IntAct) [PMID 34591642]; MRPL46 (IntAct) [PMID 34591642]; MRPS18B (IntAct/DIP/BioGRID) [PMID 17086389, 18391203]; MSH2 (BioGRID) [PMID 35831314]; MSX2 (BIND) [PMID 15949438]; MT1G (BIND) [PMID 15735762]; MTA3 (IntAct/BioGRID) [PMID 34591612]; MTBP (HPRD) [PMID 18451149]; MTMR7 (BIND) [PMID 9495340]; MTO1 (BIND) [PMID 15716956, 15949438]; MYC (BIND/BioGRID/HPRD) [PMID 7838535, 12629508, 28205554, 29467282, 30415952]; MYCN (BioGRID) [PMID 23280764]; MYOD1 (BioGRID/HPRD) [PMID 8381715, 11285237]; NCAM1 (BIND) [PMID 15716956].
RB1 interacts with NCF1 (BioGRID) [PMID 36163178]; NCL (IntAct) [PMID 20195357]; NCOA5 (IntAct) [PMID 34591642]; NCOA6 (BIND/IntAct/BioGRID/HPRD) [PMID 14645241]; NDC80 (BIND/HPRD) [PMID 10409732, 12391156]; NEFM (IntAct/BioGRID) [PMID 20195357]; NF1 (HPRD) [PMID 11896613]; NFATC2 (BioGRID) [PMID 27637333]; NFIX (BioGRID) [PMID 11896613]; NHLRC2 (BioGRID) [PMID 35831314]; NMI (BioGRID) [PMID 35831314]; NOP16 (IntAct) [PMID 34591642]; NOTCH1 (IntAct/BioGRID) [PMID 23022380]; NPEPL1 (BioGRID) [PMID 35831314]; NPM1 (BIND/IntAct/DIP/BioGRID) [PMID 10220582, 15949438, 17535915, 18259216]; NR1D2 (BIND) [PMID 15837424]; NR5A2 (BIND) [PMID 15949438]; NTMT1 (IntAct/DIP) [PMID 20668449]; NTRK1 (BioGRID) [PMID 25921289]; NUCKS1 (IntAct) [PMID 34591642]; NUP98 (BIND) [PMID 15716956]; OAZ2 (BIND) [PMID 12629508]; ORC1 (BioGRID) [PMID 21085491]; OSTM1 (BIND) [PMID 15716956, 15949438]; P2RX3 (BIND) [PMID 15767262].
RB1 interacts with P4HA2 (BIND) [PMID 15949438]; PA2G4 (IntAct/BioGRID/HPRD) [PMID 11268000, 19946338]; PABPN1 (IntAct) [PMID 20195357]; PARP1 (BIND/BioGRID) [PMID 15949438, 34079125, 35013556]; PAX2 (BioGRID/HPRD) [PMID 12200151]; PAX5 (BioGRID/HPRD) [PMID 10197586]; PAX6 (BioGRID) [PMID 10359315]; PAX8 (IntAct/BioGRID) [PMID 21602887]; PC (BIND) [PMID 15716956]; PCDHGA7 (BIND) [PMID 15949438]; PCGF3 (IntAct/BioGRID) [PMID 27173435]; PCGF6 (BioGRID) [PMID 24981860]; PCNA (IntAct) [PMID 15681588]; PDE10A (BIND) [PMID 15716956, 15949438]; PDLIM4 (BIND) [PMID 15949438]; PELP1 (BIND/BioGRID) [PMID 12682072]; PEX19 (BIND) [PMID 15949438]; PHB1 (IntAct/BioGRID/HPRD) [PMID 10376528, 10523633, 16964284, 24380853]; PI4KB (BIND) [PMID 15949438]; PIK3R1 (BIND/HPRD) [PMID 12588990]; PIK3R3 (BIND/BioGRID/HPRD) [PMID 12588990]; PINK1 (BIND) [PMID 15949438]; PIP5K1A (BIND) [PMID 15949438]; PLA2G12A (IntAct/BioGRID) [PMID 21988832]; PLEKHA4 (BioGRID) [PMID 31091453].
RB1 interacts with PLEKHB1 (BIND) [PMID 15716956]; PLPP3 (BIND) [PMID 15949438]; PMAIP1 (BIND) [PMID 12391156]; PML (BioGRID/HPRD) [PMID 9448006, 21205865]; PNO1 (BioGRID) [PMID 22939629]; POGZ (BIND) [PMID 15949438]; POLA1 (BioGRID/HPRD) [PMID 9395244]; POLD1 (BioGRID) [PMID 11114723]; POU4F3 (BIND) [PMID 15949438]; PPAN (IntAct/BioGRID) [PMID 28514442, 33961781]; PPARG (BioGRID) [PMID 12479814]; PPIA (BIND/BioGRID/HPRD) [PMID 12210730]; PPP1CA (IntAct/DIP/BioGRID/HPRD) [PMID 8384581, 10889204, 12434308, 17008050, 17274640]; PPP1CB (IntAct/HPRD) [PMID 11162467, 17274640]; PPP1CC (HPRD) [PMID 17274640]; PPP1R26 (BioGRID) [PMID 26442585]; PPP1R9B (BioGRID) [PMID 33537097]; PPT2 (BIND) [PMID 12629508]; PRCP (BIND) [PMID 15716956]; PRDM2 (DIP/BioGRID/HPRD) [PMID 7538672, 9223517]; PRICKLE4 (BIND) [PMID 15716956, 15949438]; PRKCB (BioGRID/HPRD) [PMID 11805327]; PRKRA (HPRD) [PMID 9010216]; PRMT2 (IntAct/BioGRID/HPRD) [PMID 16616919]; PSEN2 (BIND) [PMID 15949438].
RB1 interacts with PSMA7 (BioGRID) [PMID 16337594]; PSMB4 (BIND) [PMID 15949438]; PSMC4 (IntAct/DIP) [PMID 17292836]; PSMD10 (IntAct/BioGRID/HPRD) [PMID 10613832, 11900540, 12525503, 18451149, 30109252]; PSMD4 (BIND) [PMID 15949438]; PSMG2 (BIND) [PMID 12391156]; PTGS2 (BIND) [PMID 15949438]; PTPN14 (IntAct) [PMID 2153075, 20088881, 22810586, 22898364]; PTPN4 (BIND) [PMID 12629508]; PURA (IntAct/BioGRID/HPRD) [PMID 7592647]; PYGM (BIND) [PMID 15716956]; RABGAP1L (IntAct/BioGRID) [PMID 25814554]; RACK1 (BIND/BioGRID/HPRD) [PMID 12761493]; RAD50 (BIND) [PMID 15949438]; RAD54L (BIND) [PMID 15949438]; RAF1 (BIND/IntAct/BioGRID/HPRD) [PMID 9819434, 10523633, 15485920, 19058874, 21139044]; RARA (BioGRID) [PMID 10220582, 18259216]; RASA1 (IntAct/BioGRID) [PMID 24412244]; RASGRP2 (BIND) [PMID 15716956]; RBAK (BioGRID/HPRD) [PMID 10702291]; RBBP4 (BIND/BioGRID/HPRD) [PMID 7503932, 8350924, 10734134, 11283269, 11470869, 21689726]; RBBP5 (BioGRID/HPRD) [PMID 7558034]; RBBP6 (BioGRID) [PMID 9010216]; RBBP7 (BIND/BioGRID/HPRD) [PMID 2005966, 7503932, 10220405, 11283269]; RBBP8 (IntAct/DIP/BioGRID/HPRD) [PMID 9721205, 10449734, 10779361, 16581787, 17214969, 22773103].
RB1 interacts with RBBP9 (BioGRID/HPRD) [PMID 9697699, 21689726]; RBL1 (BIND/HPRD) [PMID 1532458, 9501179, 15716956]; RBM12B (IntAct) [PMID 34591642]; RBM26 (IntAct/BioGRID) [PMID 26496610]; RBM42 (IntAct) [PMID 34591642]; RBM6 (IntAct) [PMID 34591642]; RCL1 (IntAct) [PMID 34591642]; RCOR1 (DIP) [PMID 19497860]; RELA (BIND) [PMID 15716956]; RFC1 (BioGRID) [PMID 10353443]; RFC5 (IntAct/BioGRID) [PMID 28514442, 33961781]; RFPL2 (IntAct/BioGRID) [PMID 26186194, 28514442, 33961781]; RFX5 (BIND) [PMID 15949438]; RGS4 (BIND) [PMID 15949438]; RHOBTB1 (BIND) [PMID 11358960, 15949438]; RHOBTB3 (BIND) [PMID 15949438]; RHOG (BIND) [PMID 15767262]; RING1 (BioGRID/HPRD) [PMID 11583618]; RINT1 (BioGRID) [PMID 16600870]; RIOK1 (BIND) [PMID 15716956, 15949438]; RIOK3 (BIND) [PMID 12391156]; RIT2 (BIND) [PMID 12391156]; RLIM (BioGRID) [PMID 34900190]; RNF123 (BioGRID) [PMID 29676528]; RNF4 (BioGRID) [PMID 29180619].
RB1 interacts with RNF40 (IntAct/BioGRID/HPRD) [PMID 10944455]; RNGTT (BIND) [PMID 15716956, 15949438]; RPA2 (BioGRID) [PMID 20679368]; RPL39 (BIND) [PMID 15716956, 15949438]; RPRD1B (IntAct/BioGRID) [PMID 26496610]; RRM1 (BIND) [PMID 15716956]; RUNX1 (DIP) [PMID 19497860]; RUNX2 (BIND/BioGRID/HPRD) [PMID 15583032, 16753023]; S100A4 (BIND) [PMID 15949438]; SAFB (BIND) [PMID 12629508]; SAMD13 (BIND) [PMID 15949438]; SEC63 (BIND) [PMID 15716956, 15949438]; SELENBP1 (BIND) [PMID 15949438]; SEPTIN11 (BioGRID) [PMID 35831314]; SEPTIN4 (IntAct) [PMID 20195357]; SERPINA1 (BIND) [PMID 15767262]; SERPINB2 (BIND/BioGRID/HPRD) [PMID 12944478, 16397580]; SERPINB5 (BIND) [PMID 12391156]; SERPINB8 (BIND) [PMID 12391156]; SETD7 (IntAct) [PMID 21119616]; SETDB1 (BioGRID) [PMID 36637424]; SF1 (BIND) [PMID 15716956]; SGK1 (BIND) [PMID 15716956, 15949438]; SHC1 (BIND/IntAct/BioGRID) [PMID 15949438, 24412244]; SIRT1 (IntAct/BioGRID) [PMID 16892051, 17620057].
RB1 interacts with SKI (BioGRID) [PMID 9988677]; SKIL (BioGRID) [PMID 9988677]; SKP2 (BIND/BioGRID/HPRD) [PMID 15469821, 33971196]; SLC1A2 (BIND) [PMID 15716956]; SLC22A18 (BIND) [PMID 12629508]; SLC22A4 (BIND) [PMID 15949438]; SLC22A5 (BIND) [PMID 15949438]; SLC2A5 (BIND) [PMID 15949438]; SLC3A2 (BIND) [PMID 15716956]; SLC6A5 (BIND) [PMID 15716956]; SMARCA2 (BioGRID/HPRD) [PMID 9326598, 12757710]; SMARCA4 (BioGRID/HPRD) [PMID 7923370, 9128241, 10778858, 12434308, 15485920, 17666433 and 2 more]; SMARCB1 (HPRD) [PMID 11085541]; SMYD2 (BioGRID) [PMID 20870719]; SNAPC1 (BIND/BioGRID/HPRD) [PMID 11094070]; SNAPC3 (BIND/BioGRID/HPRD) [PMID 11094070]; SNW1 (BioGRID/HPRD) [PMID 12466551, 35831314]; SNX27 (BIND) [PMID 15949438]; SNX3 (BIND) [PMID 15716956, 15949438]; SOX7 (BIND) [PMID 12629508]; SP1 (BioGRID/HPRD) [PMID 7732011, 10850422, 11158299, 11896613]; SP3 (HPRD) [PMID 7732011]; SPI1 (BIND/DIP/BioGRID/HPRD) [PMID 8434021, 15716956]; SPIB (HPRD) [PMID 10196196]; SPRR1A (BIND) [PMID 15949438].
RB1 interacts with SRPRA (BIND) [PMID 12629508]; SSBP2 (DIP) [PMID 19497860]; SSBP3 (DIP) [PMID 19497860]; STAT1 (BioGRID) [PMID 35831314]; STAT3 (BioGRID) [PMID 15677471]; STX17 (IntAct/BioGRID) [PMID 24412244]; SUV39H1 (BioGRID/HPRD) [PMID 11484059, 11533237]; SYT8 (BIND) [PMID 15716956]; TADA2A (BIND) [PMID 15489336]; TAF1 (BIND/IntAct/DIP/BioGRID/HPRD) [PMID 7724524, 9242374, 9858607, 11126356]; TAF7 (BIND) [PMID 15949438]; TAL1 (IntAct/DIP/BioGRID) [PMID 10866689, 19497860]; TARDBP (BioGRID) [PMID 35831314]; TASOR (BioGRID) [PMID 18726359]; TBP (BIND/BioGRID/HPRD) [PMID 9242374, 11094070]; TCF12 (DIP) [PMID 19497860]; TCF3 (DIP/BioGRID/HPRD) [PMID 10866689, 19497860]; TCF7 (BIND) [PMID 15949438]; TCN1 (BIND) [PMID 15716956]; TCP11 (BioGRID) [PMID 15221456]; TERF2IP (BioGRID) [PMID 34079125]; TFAP2A (BioGRID/HPRD) [PMID 9632747]; TFDP1 (IntAct/DIP/BioGRID) [PMID 7739537, 16360038, 17187060, 24981860, 27705803, 34591612]; TFDP2 (IntAct/DIP/BioGRID) [PMID 7739537, 16360038, 26186194, 28514442, 33961781, 34591612]; TFDP3 (IntAct/BioGRID) [PMID 26186194, 28514442, 33961781].
RB1 interacts with TFEB (BIND) [PMID 15716956, 15949438]; TGM2 (BioGRID/HPRD) [PMID 9315663]; THOC1 (BioGRID/HPRD) [PMID 7525595]; TIPARP (BioGRID) [PMID 35439318]; TMEM41B (BIND) [PMID 15716956]; TMPO (BIND/BioGRID/HPRD) [PMID 12475961]; TNF (BIND) [PMID 15716956, 15949438]; TNFAIP3 (BIND) [PMID 15716956, 15949438]; TNFSF18 (BIND) [PMID 15949438]; TOP2A (BioGRID/HPRD) [PMID 10393912]; TP53 (IntAct/BioGRID/HPRD) [PMID 8083962, 10078201, 20871633, 34591642]; TP53BP2 (BIND) [PMID 15949438]; TP73 (BioGRID) [PMID 12761493]; TRAF5 (BIND) [PMID 15949438]; TRAP1 (BioGRID/HPRD) [PMID 8756626]; TRERF1 (BIND) [PMID 15716956, 15949438]; TRIM27 (BIND/BioGRID/HPRD) [PMID 15837424]; TRIM28 (BioGRID) [PMID 36637424]; TRIM5 (BIND) [PMID 15716956]; TRIM58 (BIND) [PMID 15949438]; TRIM6 (BIND) [PMID 15716956]; TRIM67 (BioGRID) [PMID 36215168]; TRIP11 (BioGRID/HPRD) [PMID 9256431]; TRMO (IntAct/BioGRID) [PMID 24412244]; TSPAN32 (BIND) [PMID 15716956].
RB1 interacts with TUFT1 (BIND) [PMID 15949438]; UBE2I (BIND/BioGRID) [PMID 15806172]; UBL4A (IntAct/BioGRID) [PMID 26496610]; UBR4 (BioGRID) [PMID 16214886]; UBTF (IntAct/DIP/BioGRID/HPRD) [PMID 7877691, 11042686]; UCHL1 (BioGRID) [PMID 32120844]; UHRF1 (BioGRID) [PMID 16007129]; UHRF2 (IntAct/BioGRID) [PMID 21952639, 27114453]; ULBP3 (BIND) [PMID 15716956, 15949438]; USH2A (BIND) [PMID 15735762]; USP4 (BioGRID/HPRD) [PMID 11571651, 11571652]; USP7 (IntAct/BioGRID) [PMID 24823443]; UVRAG (BIND) [PMID 15716956]; UXT (BIND) [PMID 12629508]; VDR (BioGRID) [PMID 11358960]; VEGFA (BIND) [PMID 15674338]; VPS72 (BIND) [PMID 15949438]; WDR55 (IntAct) [PMID 34591642]; WEE1 (BIND) [PMID 15716956]; WRNIP1 (BIND) [PMID 15716956, 15949438]; XPA (IntAct/BioGRID) [PMID 24412244]; XPR1 (BIND) [PMID 15949438]; YLPM1 (IntAct) [PMID 34591642]; YWHAE (BIND) [PMID 12629508]; YY1 (BioGRID) [PMID 17287852].
RB1 interacts with ZBTB16 (BIND/BioGRID/HPRD) [PMID 15949438, 18504436]; ZBTB7A (BioGRID) [PMID 18801742, 31444154]; ZNF366 (BIND) [PMID 15949438]; ZNF521 (BioGRID) [PMID 10197586]; ZNF593 (IntAct) [PMID 34591642]; ZNF638 (BIND) [PMID 12629508]; ZNF687 (BIND) [PMID 15949438]; ZPR1 (BIND) [PMID 15716956]; ZRANB1 (BioGRID) [PMID 35944360].
RB1 is in a complex with BANF2 (CORUM) [PMID 17620012]; C1QBP (CORUM) [PMID 17620012]; CBX3 (IntAct) [PMID 14681455]; CEBPE (CORUM) [PMID 12947005]; DNMT1 (CORUM) [PMID 10888886]; E2F1 (IntAct/CORUM) [PMID 1531040, 10888886, 12947005, 14681455, 17380128]; E2F2 (IntAct) [PMID 14681455, 33952804]; E2F3 (IntAct) [PMID 14681455]; E2F4 (CORUM) [PMID 9380698]; EMD (CORUM) [PMID 17620012]; H1-1 (CORUM) [PMID 17620012]; H3C1 (CORUM) [PMID 17620012]; H3C10 (CORUM) [PMID 17620012]; H3C11 (CORUM) [PMID 17620012]; H3C12 (CORUM) [PMID 17620012]; H3C2 (CORUM) [PMID 17620012]; H3C3 (CORUM) [PMID 17620012]; H3C4 (CORUM) [PMID 17620012]; H3C6 (CORUM) [PMID 17620012]; H3C7 (CORUM) [PMID 17620012]; H3C8 (CORUM) [PMID 17620012]; HDAC1 (CORUM) [PMID 9491888, 10778858, 10888886]; HNRNPU (CORUM) [PMID 17620012]; L3MBTL1 (IntAct) [PMID 14681455]; LDB1 (CORUM) [PMID 10866689].
RB1 is in a complex with LMNA (CORUM) [PMID 17620012]; LMNB1 (CORUM) [PMID 17620012]; LMO2 (CORUM) [PMID 10866689]; MCM2 (CORUM) [PMID 17620012]; MCM4 (CORUM) [PMID 17620012]; MCM6 (CORUM) [PMID 17620012]; MORF4L1 (CORUM) [PMID 11500496, 12397079]; MRFAP1 (CORUM) [PMID 11500496, 12397079]; NMI (CORUM) [PMID 17620012]; RBL2 (CORUM) [PMID 17620012]; SAP130 (CORUM) [PMID 17620012]; SMARCA4 (CORUM) [PMID 10778858]; TAL1 (CORUM) [PMID 10866689]; TCF3 (CORUM) [PMID 10866689]; TFAP2A (CORUM) [PMID 9632747]; TFDP1 (IntAct) [PMID 14681455, 33952804]; TRIM27 (CORUM) [PMID 15837424].